microRNA set: AT DNA binding
Species: Homo sapiens
Database: miEAA, miRPathDB GO Molecular function mature

microRNAs (11):
- hsa-let-7a-5p
- hsa-let-7c-5p
- hsa-miR-1343-5p
- hsa-miR-185-3p
- hsa-miR-1915-5p
- hsa-miR-196b-5p
- hsa-miR-4262
- hsa-miR-4675
- hsa-miR-4741
- hsa-miR-6081
- hsa-miR-671-5p
